light body touch resistant
Caenorhabditis elegans, WormBase phenotype annotations

Animals do not respond to stroking to the head or tail with a hair or similar fiber, but does respond to stronger mechanical stimuli such as prodding with a fine platinum wire or similar tool compared to controls.

Identifier: WBPhenotype:0000398
Parent terms: is a touch resistant

Genes whose perturbation gives this phenotype (10):
- mps-1 (MiRP K channel accessory Subunit): (RNAi) WBPaper00005801
- deg-3 (Acetylcholine receptor subunit alpha-type deg-3): (allele) WBPaper00002167
- eat-3 (Dynamin-like GTPase OPA1, mitochondrial): (allele) WBPaper00056369
- unc-86 (Transcription factor unc-86): (allele) WBPaper00000179
- nlg-1 (Carboxylesterase type B domain-containing protein;Neuroligin-1): (allele) WBPaper00041217; (RNAi) WBPaper00041217
- mec-4 (Degenerin mec-4): (allele) WBPaper00031965
- mec-10 (Degenerin mec-10): (allele) WBPaper00031965
- elp-1 (Echinoderm microtubule-associated protein-like elp-1;HELP domain-containing protein): (RNAi) WBPaper00032363
- fzo-1 (Transmembrane GTPase fzo-1): (allele) WBPaper00056369
- mec-3 (Mechanosensory protein 3): (allele) WBPaper00061677
